microRNA set: GDP-dissociation inhibitor activity (GO:0005092)
Species: Homo sapiens
Database: miEAA, GO Annotations indirect mature

microRNAs (206):
hsa-miR-644a hsa-miR-2467-3p hsa-miR-32-3p hsa-miR-6780b-3p hsa-miR-5693 hsa-miR-1287-5p hsa-miR-203a-3p hsa-miR-6838-5p hsa-miR-151b hsa-miR-7705 hsa-miR-630 hsa-miR-4723-5p hsa-miR-375-3p hsa-miR-6870-3p hsa-miR-564 hsa-miR-4306 hsa-miR-378a-5p hsa-miR-1262 hsa-miR-4658 hsa-miR-3605-5p hsa-miR-10b-3p hsa-miR-6769a-5p hsa-miR-548c-3p hsa-miR-574-5p hsa-miR-654-5p
hsa-miR-128-3p hsa-miR-518a-5p hsa-miR-4753-5p hsa-miR-142-3p hsa-miR-3910 hsa-miR-584-3p hsa-miR-6780b-5p hsa-miR-6083 hsa-miR-4665-5p hsa-miR-380-3p hsa-miR-4298 hsa-miR-4725-3p hsa-miR-511-3p hsa-miR-4687-5p hsa-miR-214-3p hsa-miR-6756-5p hsa-miR-4284 hsa-miR-186-5p hsa-miR-4644 hsa-miR-4277 hsa-miR-8066 hsa-miR-3681-3p hsa-miR-3131 hsa-miR-16-5p hsa-miR-4311
hsa-miR-185-5p hsa-miR-6077 hsa-miR-26b-5p hsa-miR-4743-5p hsa-miR-611 hsa-miR-4525 hsa-miR-4501 hsa-miR-3659 hsa-miR-4471 hsa-miR-6130 hsa-miR-4722-5p hsa-miR-3065-3p hsa-miR-505-5p hsa-miR-4669 hsa-miR-7111-5p hsa-miR-3652 hsa-miR-101-5p hsa-miR-4495 hsa-miR-6133 hsa-miR-3646 hsa-miR-15b-5p hsa-miR-623 hsa-miR-4656 hsa-miR-3660 hsa-miR-500b-3p
hsa-miR-4796-3p hsa-miR-4474-5p hsa-miR-143-5p hsa-miR-4292 hsa-miR-92a-2-5p hsa-miR-663b hsa-miR-504-3p hsa-miR-4448 hsa-miR-6766-5p hsa-miR-424-5p hsa-miR-3657 hsa-miR-410-3p hsa-miR-6769b-5p hsa-miR-603 hsa-miR-1275 hsa-miR-6879-3p hsa-miR-6499-3p hsa-miR-8077 hsa-miR-6127 hsa-miR-383-3p hsa-miR-7844-5p hsa-miR-4308 hsa-miR-568 hsa-miR-323a-3p hsa-miR-21-5p
hsa-miR-6507-5p hsa-miR-1233-3p hsa-miR-6501-3p hsa-miR-215-5p hsa-miR-4704-3p hsa-miR-525-5p hsa-miR-640 hsa-miR-625-5p hsa-miR-3941 hsa-miR-27a-3p hsa-miR-4280 hsa-miR-6824-5p hsa-miR-215-3p hsa-miR-569 hsa-miR-6847-5p hsa-miR-6790-5p hsa-miR-595 hsa-miR-4278 hsa-miR-4526 hsa-miR-6760-5p hsa-miR-653-5p hsa-miR-4510 hsa-miR-8485 hsa-miR-5000-5p hsa-miR-8085
hsa-miR-17-3p hsa-miR-4468 hsa-miR-155-5p hsa-miR-24-3p hsa-miR-541-3p hsa-miR-520g-3p hsa-miR-373-3p hsa-miR-583 hsa-miR-26a-5p hsa-miR-6873-5p hsa-miR-520a-5p hsa-miR-93-5p hsa-miR-2278 hsa-miR-8059 hsa-miR-34a-5p hsa-miR-193b-3p hsa-miR-6165 hsa-miR-508-5p hsa-miR-151a-5p hsa-miR-497-5p hsa-miR-4271 hsa-miR-328-5p hsa-miR-149-5p hsa-miR-6885-5p hsa-miR-4472
hsa-miR-4430 hsa-miR-103b hsa-miR-5687 hsa-miR-5100 hsa-miR-298 hsa-miR-222-3p hsa-miR-195-5p hsa-miR-6803-5p hsa-miR-5698 hsa-miR-1292-5p hsa-miR-186-3p hsa-miR-6791-5p hsa-miR-122-5p hsa-miR-761 hsa-miR-190a-3p hsa-miR-527 hsa-miR-1257 hsa-miR-3135b hsa-miR-6731-5p hsa-miR-362-3p hsa-miR-5584-3p hsa-miR-6828-5p hsa-miR-7-5p hsa-miR-6789-5p hsa-miR-670-5p
hsa-miR-27b-3p hsa-miR-6773-3p hsa-miR-2053 hsa-miR-6887-5p hsa-miR-6129 hsa-miR-15a-5p hsa-miR-6795-5p hsa-miR-3662 hsa-miR-125b-5p hsa-miR-329-3p hsa-miR-891a-3p hsa-miR-661 hsa-miR-6870-5p hsa-miR-7109-5p hsa-miR-608 hsa-miR-7108-5p hsa-miR-106b-3p hsa-miR-6854-5p hsa-miR-3619-5p hsa-miR-520h hsa-miR-4447 hsa-miR-1302 hsa-miR-4651 hsa-miR-192-5p hsa-miR-6782-5p
hsa-miR-4780 hsa-miR-5010-5p hsa-miR-216a-3p hsa-miR-3149 hsa-miR-615-3p hsa-miR-4698
